# 1-phosphatidyl-1D-myo-inositol 4,5-bisphosphate biosynthetic process

Organism: Dictyostelium discoideum
Source: Gene Ontology annotations
Aspect: biological process
Evidence codes: IMP mutant phenotype

The chemical reactions and pathways resulting in the formation of 1-phosphatidyl-1D-myo-inositol 4,5-bisphosphate.

Genes annotated directly (1):
- DDB_G0267588 (hypothetical protein): involved in, IMP PMID:24485835

Identifier: GO:1902635
Synonyms: 1-phosphatidyl-1D-myo-inositol 4,5-bisphosphate anabolism; 1-phosphatidyl-1D-myo-inositol 4,5-bisphosphate biosynthesis; 1-phosphatidyl-1D-myo-inositol 4,5-bisphosphate formation; 1-phosphatidyl-1D-myo-inositol 4,5-bisphosphate synthesis; phosphatidylinositol-4,5-bisphosphate biosynthesis; PtdIns(4,5)P(2) biosynthesis
Parent terms: is a phosphatidylinositol phosphate biosynthetic process; is a 1-phosphatidyl-1D-myo-inositol 4,5-bisphosphate metabolic process
